Structure: muscle layer of oviduct
Species: Mus musculus
Database: Alliance of Genome Resources curated wild-type expression
Identifier: EMAPA:29046
Parent terms: part of oviduct
Aspect: anatomical structure

Genes expressed here (4):
- Efemp2 (epidermal growth factor-containing fibulin-like extracellular matrix protein 2): (TS28, knock-in reporter)
- Ctnna1 (catenin alpha 1): (TS28, immunohistochemistry) PMID:8821035
- Ctnnb1 (catenin beta 1): (TS28, immunohistochemistry) PMID:8821035
- Axl (AXL receptor tyrosine kinase): (TS28, knock-in reporter)
